Relations of Homo sapiens ZNF626 in curated interaction databases, through Pathway Commons

ZNF626 interacts with FHL2 (IntAct/BioGRID) [PMID 18255255]; ID3 (IntAct/BioGRID) [PMID 18255255].